# pancreatic endocrine carcinoma

Organism: Homo sapiens
Source: Harmonizome dataset DISEASES Text-mining Gene-Disease Association Evidence Scores
Set type: disease
Association: gene-disease associations from automated text-mining of biomedical literature
Measurement: association by text-mining

An islet cell tumor that has_material_basis_in epithelial cells. (Human Disease Ontology, DOID_1798)

Genes (50):
GAST, HNRNPCL1, GCG, SST, POMC, INS, MAN1A1, PPY, VIP, ENO2, UPK2, EPHA3, CALCA, AP1M2, SPINK1, S100A11, AP2M1, UPK3A, PTHLH, MEN1, CHGA, DEK, NUCLEOLIN, S100A6, HNRNPC,
SYP, ITGA6, AFP, CPB1, NF1, LAMB2, PTH, SDHC, CELA1, FST, CELA3B, EPHA2, HMBS, PIP, SERPINA7, VEGFA, MTOR, VHL, PAX8, TSC2, HRH2, SDHD, DIABLO, SDHB, MTR
